Gene set: cellular response to interleukin-2
Species: Homo sapiens
Database: Harmonizome dataset GO Biological Process Annotations 2023
Link: http://amigo.geneontology.org/amigo/term/GO_0071352
Set type: biological process
Association: gene-biological process associations from curated gene annotations
Measurement: association by literature curation

Genes (8):
- IL2 (interleukin 2)
- IL2RA (interleukin 2 receptor subunit alpha)
- IL2RB (interleukin 2 receptor subunit beta)
- IL2RG (interleukin 2 receptor subunit gamma)
- JAK1 (Janus kinase 1)
- JAK3 (Janus kinase 3)
- STAT3 (signal transducer and activator of transcription 3)
- STAT5A (signal transducer and activator of transcription 5A)
